# cholestanetetraol 26-dehydrogenase activity

Organism: Homo sapiens
Source: Gene Ontology annotations
Aspect: molecular function
Evidence codes: EXP inferred from experiment; IDA direct assay; IEA electronic annotation

Catalysis of the reaction: 5beta-cholestane-3alpha,7alpha,12alpha-triol + 5 H+ + 3 O2 + 6 reduced [adrenodoxin] = (25R)-3alpha,7alpha,12alpha-trihydroxy-5beta-cholestan-26-oate + 4 H2O + 6 oxidized [adrenodoxin].

Genes annotated directly (1):
- CYP27A1 (cytochrome P450 family 27 subfamily A member 1): enables, IDA PMID:11412116; EXP PMID:1708392; EXP PMID:2019602; EXP PMID:9186905; 2 more

Identifier: GO:0047748
Synonyms: 5beta-cholestane-3alpha,7alpha,12alpha,26-tetraol:NAD+ 26-oxidoreductase activity; 5beta-cholestane-3alpha,7alpha,12alpha,26-tetrol dehydrogenase activity; cholestanetetrol 26-dehydrogenase activity; TEHC-NAD oxidoreductase activity
Parent terms: is a oxidoreductase activity, acting on paired donors, with incorporation or reduction of molecular oxygen, reduced iron-sulfur protein as one donor, and incorporation of one atom of oxygen
